# maintenance of presynaptic active zone structure

Organism: Gallus gallus
Source: Gene Ontology annotations
Aspect: biological process
Evidence codes: IBA biological aspect of ancestor; IEA electronic annotation

A process which maintains the organization and the arrangement of proteins at the active zone to ensure the fusion and docking of vesicles and the release of neurotransmitters.

Genes annotated directly (2):
- ERC2 (ELKS/RAB6-interacting/CAST family member 2): involved in, IBA
- ERC1 (ELKS/RAB6-interacting/CAST family member 1): involved in, IBA

Genes annotated directly: involved in, IEA (7):
- PCLO (piccolo presynaptic cytomatrix protein)
- RIMS4 (regulating synaptic membrane exocytosis 4)
- RIMS3 (regulating synaptic membrane exocytosis 3)
- RIMS1 (regulating synaptic membrane exocytosis 1)
- RIMS2 (regulating synaptic membrane exocytosis 2)
- BSN (bassoon presynaptic cytomatrix protein)
- CTBP2 (C-terminal binding protein 2)

Identifier: GO:0048790
Synonyms: maintenance of pre-synaptic active zone structure
Parent terms: is a maintenance of synapse structure; is a presynaptic active zone organization
